GO term: intracellular phosphate ion homeostasis
Species: Homo sapiens
Database: Gene Ontology annotations
Description: A homeostatic process involved in the maintenance of a steady state level of phosphate ions within a cell.
Identifier: GO:0030643
Synonyms: cellular phosphate ion homeostasis; intracellular Pi homeostasis
Parent terms: is a phosphate ion homeostasis; is a intracellular chemical homeostasis
Aspect: biological process
Evidence codes: IBA biological aspect of ancestor; IDA direct assay; IEA electronic annotation; IMP mutant phenotype

Genes annotated directly (7):
- SLC34A1 (solute carrier family 34 member 1): involved in, IBA
- ENPP1 (ectonucleotide pyrophosphatase/phosphodiesterase 1): involved in, IDA PMID:11159191
- XPR1 (xenotropic and polytropic retrovirus receptor 1): involved in, IMP PMID:20068231; IBA
- ABCC6 (ATP binding cassette subfamily C member 6): involved in, IEA
- SLC34A3 (solute carrier family 34 member 3): involved in, IDA PMID:16358214; IBA
- SLC34A2 (solute carrier family 34 member 2): involved in, IDA PMID:10610722; IBA
- GCM2 (GCM transcription factor 2): involved in, IMP PMID:15728199
